Curated Gene Ontology annotations of one organism
Evidence codes: ISS sequence or structural similarity

P-body (cellular component, GO:0000932)
- APOBEC3G (DNA dC->dU-editing enzyme APOBEC-3G): located in, ISS

cytoplasm (cellular component, GO:0005737)
- APOBEC3G: located in, ISS

extracellular region (cellular component, GO:0005576)
- ASIP (Agouti-signaling protein): located in, ISS

mitochondrial inner membrane (cellular component, GO:0005743)
- MT-ND4L (NADH-ubiquinone oxidoreductase chain 4L): located in, ISS

nucleus (cellular component, GO:0005634)
- APOBEC3G: located in, ISS

plasma membrane (cellular component, GO:0005886)
- MC1R (Melanocyte-stimulating hormone receptor): located in, ISS

respiratory chain complex I (cellular component, GO:0045271)
- MT-ND4L: part of, ISS

ribonucleoprotein complex (cellular component, GO:1990904)
- APOBEC3G: part of, ISS

defense response to virus (biological process, GO:0051607)
- APOBEC3G: involved in, ISS

melanin biosynthetic process (biological process, GO:0042438)
- ASIP: involved in, ISS

negative regulation of adenylate cyclase-activating G protein-coupled receptor signaling pathway (biological process, GO:0106072)
- ASIP: involved in, ISS

transposable element silencing (biological process, GO:0010526)
- APOBEC3G: involved in, ISS

NADH dehydrogenase (ubiquinone) activity (molecular function, GO:0008137)
- MT-ND4L: enables, ISS

cytidine deaminase activity (molecular function, GO:0004126)
- APOBEC3G: enables, ISS

receptor antagonist activity (molecular function, GO:0048019)
- ASIP: enables, ISS

type 1 melanocortin receptor binding (molecular function, GO:0070996)
- ASIP: enables, ISS

Organism: Macaca nigra
